Organism: Mus musculus
Source: CellMarker 2.0
Tissue: Lung
Condition: normal

Marker genes (1):
- Muc5ac (mucin 5, subtypes A and C, tracheobronchial/gastric): experiment (PMID 25533958)

Cell type: Goblet cell, Lung
Cell Ontology: CL:0000160
Papers: Lineage-negative progenitors mobilize to regenerate lung epithelium after major injury. Nature 2014 (PMID 25533958)
